Set: MP:0000130 abnormal trabecular bone morphology
Species: Mus musculus
Database: Enrichr library MGI Mammalian Phenotype 2017
Set type: genes associated with a phenotype

Genes (118):
- CTSV
- Cnot3 (CCR4-NOT transcription complex, subunit 3)
- Dll3 (delta like canonical Notch ligand 3)
- Csf1 (colony stimulating factor 1 (macrophage))
- Sgpl1 (sphingosine phosphate lyase 1)
- Foxn1 (forkhead box N1)
- Ccr2 (C-C motif chemokine receptor 2)
- Pdia3 (protein disulfide isomerase associated 3)
- Cldn18 (claudin 18)
- Slc34a1 (solute carrier family 34 (sodium phosphate), member 1)
- Zdhhc13 (zinc finger, DHHC domain containing 13)
- Mmp13 (matrix metallopeptidase 13)
- Il10 (interleukin 10)
- Cyp19a1 (cytochrome P450, family 19, subfamily a, polypeptide 1)
- Acan (aggrecan)
- Runx3 (runt related transcription factor 3)
- Bgn (biglycan)
- Enam (enamelin)
- Mepe (matrix extracellular phosphoglycoprotein with ASARM motif (bone))
- Pgr (progesterone receptor)
- Sost (sclerostin)
- Ihh (Indian hedgehog)
- Sfrp1 (secreted frizzled-related protein 1)
- Phospho1 (phosphatase, orphan 1)
- Ocln (occludin)
- Postn (periostin, osteoblast specific factor)
- Sqstm1 (sequestosome 1)
- Fig4 (FIG4 phosphoinositide 5-phosphatase)
- Crtap (cartilage associated protein)
- Mmp9 (matrix metallopeptidase 9)
- Ccn2 (cellular communication network factor 2)
- Tnfrsf11b (tumor necrosis factor receptor superfamily, member 11b (osteoprotegerin))
- Hspg2 (perlecan (heparan sulfate proteoglycan 2))
- Mmp2 (matrix metallopeptidase 2)
- Mmp14 (matrix metallopeptidase 14 (membrane-inserted))
- Gpr55 (G protein-coupled receptor 55)
- Thrb (thyroid hormone receptor beta)
- Ctsk (cathepsin K)
- Cdc25a (cell division cycle 25A)
- Cnmd (chondromodulin)
- Inpp5d (inositol polyphosphate-5-phosphatase D)
- Sparc (secreted acidic cysteine rich glycoprotein)
- Satb2 (special AT-rich sequence binding protein 2)
- Runx2 (runt related transcription factor 2)
- Fgfr3 (fibroblast growth factor receptor 3)
- Plcg2 (phospholipase C, gamma 2)
- Ibsp (integrin binding sialoprotein)
- Nlrp3 (NLR family, pyrin domain containing 3)
- Tob2 (transducer of ERBB2, 2)
- Irs1 (insulin receptor substrate 1)
- Col10a1 (collagen, type X, alpha 1)
- Fam20c (FAM20C, golgi associated secretory pathway kinase)
- Cav1 (caveolin 1, caveolae protein)
- Ighm (immunoglobulin heavy constant mu)
- Ltbp3 (latent transforming growth factor beta binding protein 3)
- Scube2 (signal peptide, CUB domain, EGF-like 2)
- Jdp2 (Jun dimerization protein 2)
- Thra (thyroid hormone receptor alpha)
- Clec2d (C-type lectin domain family 2, member d)
- Abcb4 (ATP-binding cassette, sub-family B member 4)
- Ciita (class II transactivator)
- Lrp5 (low density lipoprotein receptor-related protein 5)
- Tnfsf11 (tumor necrosis factor (ligand) superfamily, member 11)
- Il6st (interleukin 6 signal transducer)
- Ebf2 (early B cell factor 2)
- Fgf23 (fibroblast growth factor 23)
- Nfkb2 (nuclear factor of kappa light polypeptide gene enhancer in B cells 2, p49/p100)
- Prrx1 (paired related homeobox 1)
- Chad (chondroadherin)
- Gcm2 (glial cells missing homolog 2)
- Ghr (growth hormone receptor)
- Prkd3 (protein kinase D3)
- Tcirg1 (T cell, immune regulator 1, ATPase, H+ transporting, lysosomal V0 protein A3)
- Pthlh (parathyroid hormone-like peptide)
- Csf1r (colony stimulating factor 1 receptor)
- Rassf2 (Ras association (RalGDS/AF-6) domain family member 2)
- Klf10 (Kruppel-like transcription factor 10)
- Kl (klotho)
- Tnf (tumor necrosis factor)
- Lmna (lamin A)
- Ncor2 (nuclear receptor co-repressor 2)
- Igf1 (insulin-like growth factor 1)
- Tnfrsf11a (tumor necrosis factor receptor superfamily, member 11a, NFKB activator)
- Pth (parathyroid hormone)
- Cd68 (CD68 antigen)
- Papss2 (3'-phosphoadenosine 5'-phosphosulfate synthase 2)
- GULOP
- Pcolce (procollagen C-endopeptidase enhancer protein)
- Fblim1 (filamin binding LIM protein 1)
- Acp5 (acid phosphatase 5, tartrate resistant)
- Lrrk1 (leucine-rich repeat kinase 1)
- Phex (phosphate regulating endopeptidase homolog, X-linked)
- Inpp4b (inositol polyphosphate-4-phosphatase, type II)
- Calca (calcitonin/calcitonin-related polypeptide, alpha)
- Nos2 (nitric oxide synthase 2, inducible)
- Col11a1 (collagen, type XI, alpha 1)
- Tmem64 (transmembrane protein 64)
- Ostm1 (osteopetrosis associated transmembrane protein 1)
- Pdk4 (pyruvate dehydrogenase kinase, isoenzyme 4)
- Zmpste24 (zinc metallopeptidase, STE24)
- Ano6 (anoctamin 6)
- Lbr (lamin B receptor)
- Ackr1 (atypical chemokine receptor 1)
- Ebf1 (early B cell factor 1)
- Egr1 (early growth response 1)
- Enpp1 (ectonucleotide pyrophosphatase/phosphodiesterase 1)
- Clcn7 (chloride channel, voltage-sensitive 7)
- P3h1 (prolyl 3-hydroxylase 1)
- Esrra (estrogen related receptor, alpha)
- Il6 (interleukin 6)
- Nos1 (nitric oxide synthase 1, neuronal)
- Akr1a1 (aldo-keto reductase family 1, member A1)
- Iapp (islet amyloid polypeptide)
- Msx2 (msh homeobox 2)
- Hivep3 (human immunodeficiency virus type I enhancer binding protein 3)
- Col2a1 (collagen, type II, alpha 1)
- Wwox (WW domain-containing oxidoreductase)
- Npy2r (neuropeptide Y receptor Y2)
